GO0030332 cyclin binding
Mus musculus, miEAA, miRWalk GO mature

microRNAs (20):
mmu-miR-103-3p mmu-miR-106b-5p mmu-miR-124-3p mmu-mir-137 mmu-miR-149-5p mmu-miR-181a-5p mmu-miR-190a-5p mmu-miR-195a-5p mmu-miR-26a-5p mmu-miR-291a-3p mmu-miR-291b-3p mmu-miR-294-3p mmu-miR-295-3p mmu-miR-302d-3p mmu-miR-30e-5p mmu-miR-425-5p mmu-miR-758-3p mmu-miR-7b-5p mmu-miR-9-5p mmu-miR-93-5p
